Sulfur Compound Transport (GO:0072348)
Homo sapiens, Enrichr library GO Biological Process 2026

Set type: genes annotated to a Gene Ontology biological process
Resource: http://www.geneontology.org/

Genes (14):
SLC35B3, SLC35B2, SLC27A1, SLC5A6, SLC19A2, SLC25A10, SLC19A3, ABCG2, SLC22A1, SLC25A16, NHERF1, SLC25A26, MGST1, SLC35F3
